Organism: Homo sapiens
Source: HumanCyc, ConsensusPathDB

Genes (4):
PAH, PCBD1, PCBD2, QDPR

Pathway: phenylalanine degradation/tyrosine biosynthesis
